# FOXO1 (forkhead box O1)

Organism: Homo sapiens
Source: ChEA3 tissue library, retina
Content: genes co-expressed with the factor in samples of this tissue

Co-expressed genes (300):
VPS41, LAMA2, HBP1, PCDH17, MYO1D, GAB1, SESN3, N4BP2L1, GCA, MAF, STOX1, KIF26B, TRPM3, CYP39A1, PCDH7, KLHDC10, TBC1D14, RAB11FIP1, BDH2, LYPD6, GYG2, PARD3B, COLEC12, RASSF8, KAZN,
NSUN7, DUSP16, FAM110C, FRS2, L3MBTL3, ITIH5, RNF103, ARHGEF3, ARL15, WDR86, LRRC1, MTSS1, AFDN, SLC7A8, METTL24, PEX2, PARM1, LNX2, CERS6, DRAM2, MFAP3L, MINDY1, PLXNB1, ITGB8, GULP1,
USP38, CNTN3, HOMEZ, VGLL4, SCAI, CDO1, MYRF, OXER1, SLC2A1, PPARGC1A, LMBRD1, TMEM135, ARHGAP20, CARNS1, RNF13, KREMEN1, ACP6, H6PD, TSPAN6, S1PR5, GNAI1, TRIQK, CDK18, TMEM164, PRODH,
STK24, ERP44, ANKRD29, FNIP2, EPB41L4B, RNF2P1, STIM2, HOMER2, CGNL1, RAB30, PRUNE1, SLC33A1, ITGB4, CD302, DVL3, YIPF7, PLEKHG6, SPINT1, MITF, AP1S2, OBSCN, RASGEF1A, NCOA4, ANO5, STRIP2,
PLBD1, FLRT3, TM9SF2, TBPL1, SOSTDC1, NELL2, ACRBP, PLXND1, UNC5B, HSD17B4, CUBN, ST6GALNAC3, PPP2R5A, DUSP15, HPS3, MAB21L2, USP53, PTGFRN, CYTL1, SERPINF2, ZNF92, PGR, GGA2, KCND2, HVCN1,
CACHD1, IL17RD, SLC2A12, NUS1P2, MT-CO1, HSD17B2, FEZ2, NEO1, RWDD3, FGFR2, EDA, SLC13A3, ACSS3, CPT2, CERT1, ARL4A, TSPAN13, EMILIN3, RCHY1, BMP6, GRAMD4, SYT17, SDC2, SLC35D3, ABCA2,
CLIC6, ENPP2, SPATA13, TCAIM, COL8A2, DUSP4, RPRM, SPNS2, ZBED3, TMEM59, TDRP, CRB3, TMEM168, RBM43, RGL1, CRYL1, FANCF, ARSD, PKP4, TSPYL3, EFHC2, PRDM16, LINC03040, VLDLR, PDPN,
LRRC43, KYAT3, ITPKB, EIF4E3, REC8, LHX2, TMEM117, ROR2, PANK1, MFHAS1, HTR2C, LIPE, ANKRD6, CKMT2, TAB2, KIAA1217, CTSO, RNF122, KLF11, CRYBG1, DENND1C, UNC5D, SDHDP6, EMP2, FAM13A,
GAS2L1P2, ZNF106, KRT19, ERMP1, PYGM, PTPN6, IL33, MAN2A1, EVC2, EFNA5, CLDN19, PRKX, DTNA, DENND6A, TMEM88, RBM47, C1R, SLC4A4, MYRIP, DAAM2, SIAH2, PLCE1, GSTA1, ABCD3, TMEM86A,
GLDC, NANOS1, TMEM151A, SLC24A5, PPFIBP2, SGK1, ACAD10, TRIM63, ADA2, HSPB8, KCNJ13, OPLAH, GEM, GUCY2C, LGALS3BP, AC007325.2, SMO, CXADR, CBX3P7, PLPBP, AK3, PRMT9, RNLS, FUT7, SLC35A1,
SLC45A2, CBLB, COMMD2, CYCSP34, GNS, TGFBR3, ARL4AP2, RNF128, SYTL3, PDGFD, GPX7, LRRN1, MYLIP, TMEM98, TMEM64, TPD52L1, FOCAD, ASAP3, CLYBL, ZNF658B, PLCD1, PLD5, GFOD3P, ADSS1, TBL1X,
PCDHGB4, NPFFR1, LAMA3, RORC, FPGT, SC5D, KCNQ1, FAM174B, TMC6, CLIC3, ARHGEF37, MFRP, NECAB1, MEST, SPMIP4, SLK, KLF3, PPP1R13B, TMTC1, TMEM37, TIMP3, CAPN3, ATMIN, INTS9, TGDS
